Organism: Homo sapiens
Source: Rat Genome Database disease ontology annotations
Evidence codes: EXP inferred from experiment; IAGP association of genotype and phenotype

Genes annotated directly (5):
- POMC (proopiomelanocortin): EXP from CTD PMID:6254450
- UGP2 (UDP-glucose pyrophosphorylase 2): IAGP from ClinVar PMID:25741868
- HBG2 (hemoglobin subunit gamma 2): EXP from CTD PMID:851170
- UOX (urate oxidase (pseudogene)): EXP from CTD PMID:16313266
- AVPR2 (arginine vasopressin receptor 2): EXP from CTD PMID:7977526

Further genes annotated to more specific terms (1):
IL1RN

Disease: Oliguria
Decreased URINE output that is below the normal range. Oliguria can be defined as urine output of less than or equal to 0.5 or 1 ml/kg/hr depending on the age.
Identifier: DOID:9008760
Synonyms: Oligurias
Parent terms: is a Urination Disorders; is a Urological Manifestations
Child terms with annotated genes: Oligoanuria (1)
